negative regulation of cell-cell adhesion
Homo sapiens, Harmonizome dataset GO Biological Process Annotations 2025

Any process that stops, prevents or reduces the rate or extent of cell adhesion to another cell. (Gene Ontology, GO_0022408)

Link: http://amigo.geneontology.org/amigo/term/GO:0022408
Set type: biological process
Association: gene-biological process associations from curated gene annotations
Measurement: association by literature curation

Genes (41):
- ADIPOQ (adiponectin, C1Q and collagen domain containing)
- ADTRP (androgen dependent TFPI regulating protein)
- AKNA (AT-hook transcription factor)
- AKT1 (AKT serine/threonine kinase 1)
- APOA1 (apolipoprotein A1)
- ASS1 (argininosuccinate synthase 1)
- B4GALNT2 (beta-1,4-N-acetyl-galactosaminyltransferase 2 (SID blood group))
- BMP2 (bone morphogenetic protein 2)
- BMP6 (bone morphogenetic protein 6)
- EPCAM (epithelial cell adhesion molecule)
- FXYD5 (FXYD domain containing ion transport regulator 5)
- FZR1 (fizzy and cell division cycle 20 related 1)
- GTPBP4 (GTP binding protein 4)
- IL10 (interleukin 10)
- IL1RN (interleukin 1 receptor antagonist)
- JAG1 (jagged canonical Notch ligand 1)
- KLF4 (KLF transcription factor 4)
- MAD2L2 (mitotic arrest deficient 2 like 2)
- MAP2K5 (mitogen-activated protein kinase kinase 5)
- MAPK7 (mitogen-activated protein kinase 7)
- MIA3 (MIA SH3 domain ER export factor 3)
- MUC21 (mucin 21, cell surface associated)
- MYADM (myeloid associated differentiation marker)
- NEXMIF (neurite extension and migration factor)
- NF2 (NF2, moesin-ezrin-radixin like (MERLIN) tumor suppressor)
- NOTCH1 (notch receptor 1)
- NOTCH4 (notch receptor 4)
- PLG (plasminogen)
- PODXL (podocalyxin like)
- PPARA (peroxisome proliferator activated receptor alpha)
- PPM1F (protein phosphatase, Mg2+/Mn2+ dependent 1F)
- PRG2 (proteoglycan 2, pro eosinophil major basic protein)
- PTK2 (protein tyrosine kinase 2)
- RDX (radixin)
- RGCC (regulator of cell cycle)
- SPINT2 (serine peptidase inhibitor, Kunitz type 2)
- TGFB1 (transforming growth factor beta 1)
- VEGFA (vascular endothelial growth factor A)
- WNK1 (WNK lysine deficient protein kinase 1)
- WNT1 (Wnt family member 1)
- ZNF703 (zinc finger protein 703)
